Transcription factor: RELB (RELB proto-oncogene, NF-kB subunit)
Species: Homo sapiens
Database: ChEA3, ARCHS4 co-expression library
Content: the 300 genes whose expression follows the factor's most closely across public RNA-seq samples

Co-expressed genes (300):
NFKB2, PIM3, TNIP1, BCL3, EHD1, TNFRSF1B, SBNO2, TRAF1, HLA-A, CYBA, TYMP, NINJ1, TAP1, CEBPB, ICAM1, IL4R, RNF19B, NFKBIE, ZC3H12A, TICAM1, PILRA, LAPTM5, PPP1R18, OGFR, LGALS9,
RHOG, EFHD2, SLC15A3, TCIRG1, MAN2B1, CTSZ, TNFRSF14, PLEKHO2, LILRB2, FMNL1, GRAMD1A, SPI1, TYROBP, OSCAR, HCK, SOCS3, CD40, STAT6, BATF, GRN, HLA-B, RAPGEF1, GMIP, ARID5A, VASP,
MAP2K3, CRTC2, SLC43A2, TGFB1, RASSF5, CSK, LCP2, UNC93B1, HCLS1, C5AR1, GPSM3, MYO9B, ADAM8, FBRS, LITAF, CYTH1, TOM1, CD68, MGAT1, FCGRT, HLA-E, MVP, PLAUR, SOCS1, PARP10,
IRF7, MYO1G, NCF1C, IRF1, AMPD3, EMILIN2, IL10RA, ARHGAP45, IFI30, PIK3R5, ELF4, EMP3, CYTH4, LSP1, PRKCD, LILRB1, STAT5A, SQOR, ADGRE5, CSRNP1, CCR5, WAS, CD4, PTPN1, RAB35,
RIN3, ARAP1, SHKBP1, MSC, CD53, LILRB4, SPHK1, PML, SH3BP1, CHMP4B, KCNN4, CD274, SLAMF7, ITGB2, SRC, PFKFB3, LYN, IRF5, MAPKAPK2, GPR132, STK40, ARRB2, UBALD2, TAP2, CCR1,
ELL, IFNGR2, GBP2, MOB3A, RARA, TYK2, SECTM1, NFKBIA, SMAP2, PLEKHO1, TFEB, PARP12, RELT, STX11, LIMD2, PTPN6, LCP1, MAP3K11, TNFAIP2, IFI35, STK10, AP5B1, SIGLEC1, HLX, HLA-C,
KDM6B, SIPA1, MX2, ARHGAP4, LILRB3, ARHGEF1, METRNL, RASAL3, IL1RN, DPP7, CORO7, FOSL2, RPS6KA1, ARHGAP30, TRAF3, CYTIP, HLA-DRB1, NCF1, NCF2, EHBP1L1, C1QA, GNAI2, RAB43, DUSP5, SIRPA,
GRK2, TRABD, CD37, CORO1A, RAB5C, CD7, TRIM25, CCDC88B, CD14, FTH1, FERMT3, RAC2, LRP10, NCF4, ZYX, PLEKHM2, APOL3, VAV1, TNF, ADORA2A, SLAMF1, NCF1B, GRINA, SIGLEC9, BTG1,
GSDMD, ARHGAP27, HLA-H, DTX2, GPR84, IL4I1, IRF9, STXBP2, CAPG, LILRA6, PTAFR, GAK, HELZ2, PIK3CD, ANXA11, ARRDC2, EML3, IL15RA, THEMIS2, AP5Z1, PNRC1, LILRA3, TLR2, CARD11, CD48,
LPXN, ABCD1, PSAP, SYNGR2, ALOX5, BIRC3, ZNFX1, IFIH1, SLC2A6, FGR, TNFAIP3, NOD2, ARHGEF2, OAS2, CD83, SDF4, ZBTB7B, MMP9, HAPLN3, FURIN, ITGAX, GPR68, KCNQ1, DOK3, GRB2,
AKNA, PLEK, PARVG, R3HDM4, NR1H2, TAGAP, RNF166, BCL2A1, NFATC1, SEMA4A, TNFRSF1A, ZDHHC18, C1QC, GNA15, TFE3, NADK, LRRC25, BAX, DOT1L, JUNB, NFAM1, IL6R, WIPF1, ISG20, TNFAIP8,
EPSTI1, RFTN1, DHX58, MYO1F, CLASRP, CTSS, NFKBIB, SLC43A3, DEF6, AQP9, TWF2, MCL1, NFKB1, CTSB, TMEM259, GRK6, HDAC10, NRROS, XAB2, FCER1G, CAPZB, APBB1IP, CD80, IL27, SLC7A7
